# arsenite transmembrane transporter activity

Organism: Pseudomonas aeruginosa PAO1
Source: Gene Ontology annotations
Aspect: molecular function
Evidence codes: IEA electronic annotation

Enables the transfer of arsenite from one side of a membrane to the other.

Genes annotated directly (1):
- arsB (arsenite-antimonite efflux pump ArsB): enables, IEA

Identifier: GO:0015105
Parent terms: is a transmembrane transporter activity
Child terms with annotated genes: arsenite secondary active transmembrane transporter activity (1)
